PMC7981264-NIHMS1666748-supplement-1666748 Supp Data11.xlsx-Terms With Genes Up Grade LUAD-Symbol
Homo sapiens, Enrichr library Rummagene signatures

Study: PMC7981264
Set type: gene sets mined from supplementary tables of open-access papers
Resource: https://rummagene.com/

Labelled up (478):
PSMA5, PRIM2, EIF3E, SLC8A1, CDC20, PGAM1, SRSF9, MYO9B, RPS2, YBX1, EEF1B2, LOXL2, PNPT1, LIG1, POLR2E, HCLS1, RPL30, CSNK2B, RFC5, HK2, SMARCA4, RPS24, FANCI, POLR1E, FLNA,
HSPA2, NUDT2, FEN1, DHFR, PSMA4, OAS3, BAG3, CHEK2, EIF4G1, NAA50, RPL18A, TIMELESS, EMC10, BTAF1, GBP2, MCM3, SIPA1, CENPF, WDHD1, EIF2S3, EIF1, THBS2, COL5A2, TPX2, CCNA2,
PTRH2, ANAPC10, RIPK2, SFRP4, LDHC, RFC1, FCGR1BP, PABPC1, SAR1A, MAP4, ISG15, SLC7A5, PABPC3, EIF3J, EIF3B, ATAD2, MAP2K4, EIF2S3B, UPP1, PPP1R18, SPEN, SLC38A1, SFN, ABCA1, FGD1,
TUBB3, RAD50, GPC6, ANLN, KIF4B, UBR5, SNRNP70, EEF1D, RUNX1, GPX7, ATP1B3, HSPA4, EIF4B, BAZ1A, HSPA9, RAB10, TPI1, RFC2, CEP170, FOXRED1, IFIT3, SCO2, SRSF5, CYBA, NBN,
TAP1, TTK, SETDB1, SLC2A14, EXOSC2, IMPDH1, YWHAE, IDH2, RPS17, EIF5B, ERRFI1, PRIM1, THBS1, HNRNPM, NT5C3A, EIF3H, LCP2, EIF3F, EEF2, TMPO, CEP43, PSMA3, MAP2K1, HSP90AB1, BRAP,
KHSRP, SMC4, APP, ARG2, TOMM40, GART, RECQL4, GAPDH, STAT1, HSP90AA1, ITGB1, BRIX1, PGK1, PGRMC2, LIMK1, IFRD1, EIF3CL, NRP2, SSH2, UBE2T, EXOSC7, DCK, PSMD6, KPNA1, TCP1,
HSPA1A, CS, GRB2, DDX20, ADGRE5, MCM7, RPS5, PSMA6, GSTCD, PCNA, YWHAZ, FCGR2A, MCM5, PGAM2, PGAM5, FOSL2, RUNX2, FASN, RACGAP1, MTHFD2, EIF3C, PSAT1, DUT, PLEC, ADGRE2,
MCM2, FKBP5, VMP1, IKBIP, ITGAE, SLC2A3, SRPX2, ACSL4, MT1X, TNFRSF21, TUBB, VIM, EIF4A1, RPS25, ZNRD2, HCK, BLM, MYO1E, VEGFA, RPS3, PSMA7, AIMP1, TRA2B, VCL, HSPA8,
POLD3, SET, PRKDC, POLR1B, TDP1, PAICS, INHBA, ITGAD, GAP43, SPP1, WARS1, DHFR2, RTN4, RPL12, FCGR1A, GRB10, NAMPT, MTHFD1, ECT2, BCL2L2, NME1, CEBPZ, ANPEP, GPI, ASNS,
ACSL3, SHMT2, PSPH, FCGR3B, FCER1G, SELENOK, CFL1, TAF6, EIF3I, CALU, KDM5C, MAD2L1, CCDC6, IMPDH2, GBP1, AP2A1, NAA20, CHD4, EIF4E2, PGAM4, PTAFR, EIF2S1, KIF4A, RPS26P11, BUB3,
ITGA11, BCL3, RBPJ, CUEDC2, DYNC1LI1, BMP1, YWHAB, AHCTF1, HSP90AB3P, CLASRP, RPS28, CGAS, SNRPD2, MACROH2A1, MCM6, DYNC1LI2, TRAFD1, PTPRJ, SEC23A, EIF2S2, SLC27A4, MKI67, POLD2, FN1, TUBB6,
TMEM70, RPS21, HK3, COL11A1, YWHAG, SMC2, SEC24D, MMP14, SERPINH1, CCDC88C, SAMSN1, DOT1L, NCOR2, EZH2, POLR1F, MALT1, IFI44L, RRM1, HSPD1, CDC37, LMNB1, EIF4H, PKMYT1, RSL1D1, LRRC25,
FCGR3A, SF3A1, TNFAIP3, TYMP, DDX5, ARHGAP5, PABPN1, CD274, SETSIP, COL1A1, UBA1, UPF1, TLE3, MRPL19, EIF3D, TTI1, EPB41L3, C1QC, DNAJC7, SRSF1, FEZ2, NME1-NME2, RFC3, DERL1, POLRMT,
MARCKS, NME2, NOP2, BRCA1, ACTN1, ORC2, RPS26, SLC2A5, PLAU, P4HA2, HSP90AA4P, ELL, SRSF2, MTHFD1L, SGPL1, DNAJA1, WAS, CAD, CTSK, RPP38, ANAPC11, SLC25A19, MAPK6, PLIN2, ACTA2,
CLTA, RBM12B, MYBBP1A, NAT10, RIF1, PUS1, CARM1, PTPN12, KIF2C, MYH9, UHRF1, PPAT, SELENOS, RPL10A, PRPF3, PTS, RPS3A, CASP2, LRPPRC, CDKN1A, RPL11, RFC4, NAA15, STRAP, CD300A,
CYBB, MTERF3, SRPK2, RAB5C, BCAS3, PPM1G, ERAL1, RRM2, CUL1, DICER1, PAK2, TNC, PKM, MYO5A, RPS4X, NAV3, ITGAM, DNMT1, AKAP8, PNPLA8, POLR1A, PARD3, RASAL2, YRDC, PLOD1,
CDK1, UBE2C, MCM4, TIMMDC1, XRCC6, HSPA14, MDC1, TOP2A, SSH1, SNW1, CCNB1, SUZ12, GRK2, TOP1, ITGA5, TRIM28, CHEK1, MRPL40, XPO5, COL1A2, TK1, SOS1, RECQL, COL5A1, TP53BP1,
MT2A, ITGB2, YWHAH, PRPF40A, PDLIM5, YWHAQ, PLAUR, NUCLEOLIN, CCR1, PLA2G4C, HSF1, SFSWAP, SLC5A3, CD2AP, RPL5, CDK7, SLC25A5, IQGAP3, CLSPN, LYN, RECQL5, PPRC1, SRP54, RPLP2, HNRNPK,
SLC3A2, GBP3, PIK3AP1, MAP3K20, ARPC5L, HERC2, POLD1, PSME2, PSMB1, NME2P1, PSME3, BUB1B, COL3A1, SRPK1, PLSCR1, DNMT3A, EIF3G, PPP1R12A, KDM3A, ACTG1, CHUK, CPSF4, PLOD2, TLN1, SUGP2,
RPS16, LDHA, SLC16A3
